microRNA: rno-miR-299a-5p
Species: Rattus norvegicus
Database: miRDB v6.0
Method: targets predicted by MirTarget, scored from 50 to 100; a score above 80 is most likely real

Predicted targets, score 80 to 90 (42):
Slc26a7, Zfand3, Pno1, Oser1, Ebf1, Slc2a2, Gipc1, Wdr26, Spag1, Nfkb1, Nkiras1, Mrpl55, Adgre5, Pard3, Myf6, Gfpt2, Nsmce4a, Hdac4, Aarsd1, Tssk2, Cdca4, Slc16a4, Rasgef1c, Nt5c3b, C12h12orf43,
Calu, Neurod1, Lsm1, Actc1, Rassf6, Abr, Kdm4a, Flvcr2, Rsbn1, Wls, Zdhhc5, Ube2j2, Myef2, Dsc2, Cdk1, Fmo1, Hbp1

Predicted targets, score 90 to 100 (16):
- Ankrd44 (ankyrin repeat domain 44)
- Atp9b (ATPase phospholipid transporting 9B)
- Bub1 (BUB1 mitotic checkpoint serine/threonine kinase)
- Rasl12 (RAS-like, family 12)
- Ccng1 (cyclin G1)
- Map3k8 (mitogen-activated protein kinase kinase kinase 8)
- Zbtb39 (zinc finger and BTB domain containing 39)
- Ralbp1 (ralA binding protein 1)
- Sema3d (semaphorin 3D)
- Mafg (MAF bZIP transcription factor G)
- Mapk8 (mitogen-activated protein kinase 8)
- Sgk1 (serum/glucocorticoid regulated kinase 1)
- Ctcf (CCCTC-binding factor)
- Mtdh (metadherin)
- Plac8 (placenta associated 8)
- Atl2 (atlastin GTPase 2)

Transcript models since retired from RefSeq, score 80 or more (2):
NM_001134361, NM_173098
